Organism: Homo sapiens
Source: Enrichr library Rummagene signatures
Set type: gene sets mined from supplementary tables of open-access papers
Resource: https://rummagene.com/

Labelled up (43):
ACADS, ADSS1, AMPD1, ARPC1B, ATF4, ATP1B4, CA3, CACNA2D1, CAV1, CD81, CFL2, CKM, COL5A1, CRK, DCN, DLD, ENO3, GSTO1, GUSB, HMGB1, HRAS, HSP90B1, HSP90B2P, HSPA5, ITGB1,
LDHB, MEF2C, MMP2, MYH2, MYH7, MYL11, NR3C1, NUDT2, OTC, PGAM2, RPL14, RXRG, RYR1, SMAD4, TPM2, TPM3, UGP2, YWHAZ

Gene list: PMC3102668-pone.0019774.s021.xls-LT2 Vs LT1-up Regulation-Pig Gene Symbol
Study: PMC3102668
